# pim3

Organism: Homo sapiens
Source: Harmonizome dataset GeneRIF Biological Term Annotations
Set type: biological term
Association: gene-biological term associations from literature-supported statements describing functions of genes
Measurement: association by literature curation

Pim-3 proto-oncogene, serine/threonine kinase. The protein encoded by this gene belongs to the Ser/Thr protein kinase family, and PIM subfamily. This gene is overexpressed in hematological and epithelial tumors and is associated with MYC coexpression. It plays a role in the regulation of signal transduction cascades, contributing to both cell proliferation and survival, and provides a selective advantage in tumorigenesis. [provided by RefSeq, Jun 2012] (NCBI Entrez Gene Database, 415116)

Genes (13):
- BAD (BCL2 associated agonist of cell death)
- CDKN1B (cyclin dependent kinase inhibitor 1B)
- ERRFI1 (ERBB receptor feedback inhibitor 1)
- ETS1 (ETS proto-oncogene 1, transcription factor)
- MYC (MYC proto-oncogene, bHLH transcription factor)
- PIM1 (Pim-1 proto-oncogene, serine/threonine kinase)
- PIM2 (Pim-2 proto-oncogene, serine/threonine kinase)
- PIM3 (Pim-3 proto-oncogene, serine/threonine kinase)
- PPARGC1A (PPARG coactivator 1 alpha)
- SERPINA1 (serpin family A member 1)
- TIMP1 (TIMP metallopeptidase inhibitor 1)
- TPT1 (tumor protein, translationally-controlled 1)
- ZFP36 (ZFP36 zinc finger CCCH-type)
